Organism: Rattus norvegicus
Source: Rat Genome Database disease ontology annotations
Evidence codes: ISO sequence orthology

Genes annotated directly (1):
- Aagab (alpha- and gamma-adaptin binding protein): ISO from CTD; ISO from OMIM; ISO from ClinVar PMID:17576681; 1 more

Disease: punctate palmoplantar keratoderma type I
A punctate palmoplantar keratoderma that is characterized by multiple hyperkeratotic centrally indented papules that develop in early adolescence or later and are irregularly distributed on the palms and soles.
Identifier: DOID:0080214
Synonyms: Buschke Fischer Brauer syndrome; keratodermia palmoplantaris papulosa, Buschke-Fischer-Brauer type; keratosis palmoplantaris papulosa; KPPP1; PPKP1; PPKP1A
Parent terms: is a punctate palmoplantar keratoderma
